Organism: Homo sapiens
Source: Harmonizome dataset GO Biological Process Annotations 2015
Set type: biological process

Genes (52):
APEX1, APOBEC1, AXIN2, BRF1, CARHSP1, CIRBP, CNOT6L, CPEB3, DHX9, DICER1, DXO, E2F1, ELAVL1, GDNF, HNRNPA0, HNRNPC, HNRNPD, HNRNPU, IGF2BP1, MAPK14, MAPKAPK2, METTL14, METTL3, MEX3D, MYD88,
NLRP5, NOCT, PABPC1, PAIP1, PCID2, QKI, RBM24, RC3H1, SCGB1A1, SERBP1, SLC11A1, SRSF1, SYNCRIP, TARDBP, THRAP3, TIRAP, TNFRSF1B, TRIM71, VIP, YBX1, YBX2, YBX3, YTHDF2, ZC3H14, ZFP36,
ZFP36L1, ZFP36L2

Gene list: regulation of rna stability
Any process that modulates the propensity of RNA molecules to degradation. Includes processes that both stabilize and destabilize RNAs. (Gene Ontology, GO_0043487)
Link: http://amigo.geneontology.org/amigo/term/GO:0043487
